Gene list: CCR1
Species: Homo sapiens
Database: Harmonizome dataset Pathway Commons Protein-Protein Interactions
Description: chemokine (C-C motif) receptor 1. This gene encodes a member of the beta chemokine receptor family, which is predicted to be a seven transmembrane protein similar to G protein-coupled receptors. The ligands of this receptor include macrophage inflammatory protein 1 alpha (MIP-1 alpha), regulated on activation normal T expressed and secreted protein (RANTES), monocyte chemoattractant protein 3 (MCP-3), and myeloid progenitor inhibitory factor-1 (MPIF-1). Chemokines and their receptors mediated signal transduction are critical for the recruitment of effector immune cells to the site of inflammation. Knockout studies of the mouse homolog suggested the roles of this gene in host protection from inflammatory response, and susceptibility to virus and parasite. This gene and other chemokine receptor genes, including CCR2, CCRL2, CCR3, CCR5 and CCXCR1, are found to form a gene cluster on chromosome 3p. [provided by RefSeq, Jul 2008] (NCBI Entrez Gene Database, 1230)
Link: http://www.ncbi.nlm.nih.gov/gene/1230
Set type: interacting protein
Association: protein-protein associations from low-throughput or high-throughput protein-protein interaction data
Measurement: association by data aggregation

Genes (22):
- CCL26 (C-C motif chemokine ligand 26)
- TPST1 (tyrosylprotein sulfotransferase 1)
- JAK1 (Janus kinase 1)
- TPST2 (tyrosylprotein sulfotransferase 2)
- CCL3L1 (C-C motif chemokine ligand 3 like 1)
- CCL1 (C-C motif chemokine ligand 1)
- CCL8 (C-C motif chemokine ligand 8)
- GRK6 (G protein-coupled receptor kinase 6)
- CCL3 (C-C motif chemokine ligand 3)
- CREB3 (cAMP responsive element binding protein 3)
- CCL14 (C-C motif chemokine ligand 14)
- CCL4 (C-C motif chemokine ligand 4)
- CCL15 (C-C motif chemokine ligand 15)
- CCL23 (C-C motif chemokine ligand 23)
- CCL16 (C-C motif chemokine ligand 16)
- STAT3 (signal transducer and activator of transcription 3)
- STAT1 (signal transducer and activator of transcription 1)
- GNA14 (G protein subunit alpha 14)
- CCL5 (C-C motif chemokine ligand 5)
- CCL2 (C-C motif chemokine ligand 2)
- CCL7 (C-C motif chemokine ligand 7)
- PLP2 (proteolipid protein 2)
